Organism: Caenorhabditis elegans
Source: WormEnrichr library Coexpression Predicted GO Biological Process 2018
Set type: genes predicted for the term from their co-expression with genes already linked to it

Genes (37):
swan-1, thk-1, rsp-6, hel-1, cdl-1, sms-2, tut-2, bir-1, mif-3, elof-1, kbp-2, F22B5.10, cic-1, ztf-3, ssup-72, hmg-1.2, mrg-1, lin-37, gut-2, cdk-4, trpp-6, memb-1, mdt-18, F25H9.7, hsb-1,
pap-1, lsy-2, cfap-20, swt-4, hst-6, hst-2, gfl-1, pir-1, lin-53, pen-2, sorf-1, mis-12

Gene set: protein lipidation (GO:0006497)
